PTW/PP1 phosphatase complex
Sus scrofa, Gene Ontology annotations

A protein serine/threonine phosphatase complex that contains a catalytic subunit (PPP1CA, PPP1CB or PPP1CC) and the regulatory subunits PPP1R10 (PNUTS), TOX4 and WDR82, and plays a role in the control of chromatin structure and cell cycle progression during the transition from mitosis into interphase.

Identifier: GO:0072357
Parent terms: is a protein phosphatase type 1 complex
Aspect: cellular component
Evidence codes: IBA biological aspect of ancestor; IEA electronic annotation; ISS sequence or structural similarity

Genes annotated directly (3):
- PPP1CB (protein phosphatase 1 catalytic subunit beta): part of, ISS
- PPP1R10 (protein phosphatase 1 regulatory subunit 10): part of, ISS; IBA; IEA
- PRR3 (proline rich 3): part of, IBA

Genes annotated directly: part of, IEA (4):
PPP1CC, PPP1R12A, TOX4, WDR82
